Organism: Mus musculus
Source: MSigDB 2026.2.Mm, GO biological process

Members (11):
- Serpinb9b (serine (or cysteine) peptidase inhibitor, clade B, member 9b)
- Serpinb9g (serine (or cysteine) peptidase inhibitor, clade B, member 9g)
- Tap2 (transporter 2, ATP-binding cassette, sub-family B (MDR/TAP))
- Serpinb9 (serine (or cysteine) peptidase inhibitor, clade B, member 9)
- Serpinb9f (serine (or cysteine) peptidase inhibitor, clade B, member 9f)
- Serpinb9d (serine (or cysteine) peptidase inhibitor, clade B, member 9d)
- Tap1 (transporter 1, ATP-binding cassette, sub-family B (MDR/TAP))
- Serpinb9e (serine (or cysteine) peptidase inhibitor, clade B, member 9e)
- Serpinb9c (serine (or cysteine) peptidase inhibitor, clade B, member 9c)
- Serpinb9h (serine (or cysteine) peptidase inhibitor, clade B, member 9h)
- Clec2d (C-type lectin domain family 2, member d)

Set: GOBP_PROTECTION_FROM_NATURAL_KILLER_CELL_MEDIATED_CYTOTOXICITY
protection from natural killer cell mediated cytotoxicity
Exact source: GO:0042270
